Relations of Homo sapiens LUM in MSigDB transcription factor motif sets, through Pathway Commons

LUM has its expression controlled by AHR; SREBF1; TCF3.